microRNA set: Osteoporosis
Species: Rattus norvegicus
Database: miEAA, MNDR mature

microRNAs (1):
- rno-miR-338-3p
